GO term: nuclear exosome targeting complex
Species: Mus musculus
Database: Gene Ontology annotations
Description: A protein-containing complex that functions with the RNA exosome and contributes to the degradation of abberant transcripts.
Identifier: GO:0062141
Synonyms: NEXT complex
Parent terms: is a nuclear protein-containing complex
Aspect: cellular component
Evidence codes: IBA biological aspect of ancestor; IEA electronic annotation; ISO sequence orthology

Genes annotated directly (3):
- Mtrex (Mtr4 exosome RNA helicase): part of, IEA; ISO
- Rbm7 (RNA binding motif protein 7): part of, IBA; ISO
- Zcchc8 (zinc finger, CCHC domain containing 8): part of, IEA; ISO
